Organism: Homo sapiens
Source: Enrichr library lncHUB lncRNA Co-Expression
Set type: genes whose expression correlates most with the named gene across public RNA-seq samples
Resource: https://amp.pharm.mssm.edu/lnchub/

Genes (100):
- ACTL6B (actin like 6B)
- ADAM22 (ADAM metallopeptidase domain 22)
- ADGRB3 (adhesion G protein-coupled receptor B3)
- APBB1 (amyloid beta precursor protein binding family B member 1)
- APC2 (APC regulator of Wnt signaling pathway 2)
- ASIC1 (acid sensing ion channel subunit 1)
- ASTN1 (astrotactin 1)
- ATAT1 (alpha tubulin acetyltransferase 1)
- ATCAY (ATCAY kinesin light chain interacting caytaxin)
- ATP6V1G2 (ATPase H+ transporting V1 subunit G2)
- B3GAT1 (beta-1,3-glucuronyltransferase 1)
- CACNG2 (calcium voltage-gated channel auxiliary subunit gamma 2)
- CADM2 (cell adhesion molecule 2)
- CLASP2 (cytoplasmic linker associated protein 2)
- CMTM5 (CKLF like MARVEL transmembrane domain containing 5)
- CRMP1 (collapsin response mediator protein 1)
- CSPG5 (chondroitin sulfate proteoglycan 5)
- DNAJC18 (DnaJ heat shock protein family (Hsp40) member C18)
- DNER (delta/notch like EGF repeat containing)
- DPP6 (dipeptidyl peptidase like 6)
- DSCAM (DS cell adhesion molecule)
- DSCAML1 (DS cell adhesion molecule like 1)
- ELAVL3 (ELAV like RNA binding protein 3)
- FAM181B (family with sequence similarity 181 member B)
- FXYD6 (FXYD domain containing ion transport regulator 6)
- GALNT13 (polypeptide N-acetylgalactosaminyltransferase 13)
- GDAP1L1 (ganglioside induced differentiation associated protein 1 like 1)
- GDI1 (GDP dissociation inhibitor 1)
- GNAO1 (G protein subunit alpha o1)
- GPR162 (G protein-coupled receptor 162)
- GPR173 (G protein-coupled receptor 173)
- GRIA3 (glutamate ionotropic receptor AMPA type subunit 3)
- GRIA4 (glutamate ionotropic receptor AMPA type subunit 4)
- GRIK2 (glutamate ionotropic receptor kainate type subunit 2)
- GRIK4 (glutamate ionotropic receptor kainate type subunit 4)
- KCNJ10 (potassium inwardly rectifying channel subfamily J member 10)
- LASP1NB (LASP1 neighbor)
- LHFPL4 (LHFPL tetraspan subfamily member 4)
- LRRC4C (leucine rich repeat containing 4C)
- LRRTM2 (leucine rich repeat transmembrane neuronal 2)
- LRRTM3 (leucine rich repeat transmembrane neuronal 3)
- LSAMP (limbic system associated membrane protein)
- MAP2 (microtubule associated protein 2)
- MAST1 (microtubule associated serine/threonine kinase 1)
- MTSS2 (MTSS I-BAR domain containing 2)
- MYT1 (myelin transcription factor 1)
- NALF1 (NALCN channel auxiliary factor 1)
- NAP1L3 (nucleosome assembly protein 1 like 3)
- NCAM1 (neural cell adhesion molecule 1)
- NIM1K (NIM1 serine/threonine protein kinase)
- NLGN2 (neuroligin 2)
- NLGN3 (neuroligin 3)
- NRXN2 (neurexin 2)
- OLIG1 (oligodendrocyte transcription factor 1)
- OLIG2 (oligodendrocyte transcription factor 2)
- PCDHGA1 (protocadherin gamma subfamily A, 1)
- PCDHGA10 (protocadherin gamma subfamily A, 10)
- PCDHGA11 (protocadherin gamma subfamily A, 11)
- PCDHGA12 (protocadherin gamma subfamily A, 12)
- PCDHGA2 (protocadherin gamma subfamily A, 2)
- PCDHGA3 (protocadherin gamma subfamily A, 3)
- PCDHGA4 (protocadherin gamma subfamily A, 4)
- PCDHGA5 (protocadherin gamma subfamily A, 5)
- PCDHGA6 (protocadherin gamma subfamily A, 6)
- PCDHGA7 (protocadherin gamma subfamily A, 7)
- PCDHGA8 (protocadherin gamma subfamily A, 8)
- PCDHGA9 (protocadherin gamma subfamily A, 9)
- PCDHGB1 (protocadherin gamma subfamily B, 1)
- PCDHGB2 (protocadherin gamma subfamily B, 2)
- PCDHGB3 (protocadherin gamma subfamily B, 3)
- PCDHGB4 (protocadherin gamma subfamily B, 4)
- PCDHGB5 (protocadherin gamma subfamily B, 5)
- PCDHGB6 (protocadherin gamma subfamily B, 6)
- PCDHGB7 (protocadherin gamma subfamily B, 7)
- PCDHGC3 (protocadherin gamma subfamily C, 3)
- PCDHGC4 (protocadherin gamma subfamily C, 4)
- PCDHGC5 (protocadherin gamma subfamily C, 5)
- PDZD4 (PDZ domain containing 4)
- PHYHIPL (phytanoyl-CoA 2-hydroxylase interacting protein like)
- PIANP (PILR alpha associated neural protein)
- PPP2R2B (protein phosphatase 2 regulatory subunit Bbeta)
- REEP2 (receptor accessory protein 2)
- RND2 (Rho family GTPase 2)
- RNF112 (ring finger protein 112)
- RUFY3 (RUN and FYVE domain containing 3)
- SCD5 (stearoyl-CoA desaturase 5)
- SEPTIN3 (septin 3)
- SERP2 (stress associated endoplasmic reticulum protein family member 2)
- SEZ6L (seizure related 6 homolog like)
- SHD (Src homology 2 domain containing transforming protein D)
- SHISA7 (shisa family member 7)
- SLAIN1 (SLAIN family member 1)
- SMIM18 (small integral membrane protein 18)
- SMIM45 (small integral membrane protein 45)
- SOX8 (SRY-box transcription factor 8)
- SYT11 (synaptotagmin 11)
- TCEAL2 (transcription elongation factor A like 2)
- TCEAL5 (transcription elongation factor A like 5)
- UNC79 (unc-79 subunit of NALCN channel complex)
- ZDHHC22 (zDHHC palmitoyltransferase 22)

Gene list: LINC02731
